TG(14:0/22:5(4Z,7Z,10Z,13Z,16Z)/22:5(4Z,7Z,10Z,13Z,16Z))
Homo sapiens, Harmonizome dataset HMDB Metabolites of Enzymes

Link: http://www.hmdb.ca/metabolites/HMDB42743
Set type: metabolite
Association: protein-metabolite associations by manual literature curation
Measurement: association by literature curation

Genes (34):
- LIPC (lipase C, hepatic type)
- MOGAT1 (monoacylglycerol O-acyltransferase 1)
- MTTP (microsomal triglyceride transfer protein)
- PNLIPRP2 (pancreatic lipase related protein 2 (gene/pseudogene))
- LIPF (lipase F, gastric type)
- CES1 (carboxylesterase 1)
- CD36 (CD36 molecule (CD36 blood group))
- MOGAT3 (monoacylglycerol O-acyltransferase 3)
- LPL (lipoprotein lipase)
- APOA1 (apolipoprotein A1)
- DGAT2 (diacylglycerol O-acyltransferase 2)
- CEL (carboxyl ester lipase)
- CPT1B (carnitine palmitoyltransferase 1B)
- LIPA (lipase A, lysosomal acid type)
- SLC27A1 (solute carrier family 27 member 1)
- APOC3 (apolipoprotein C3)
- APOE (apolipoprotein E)
- CPT1A (carnitine palmitoyltransferase 1A)
- LIPE (lipase E, hormone sensitive type)
- DGAT1 (diacylglycerol O-acyltransferase 1)
- CPT2 (carnitine palmitoyltransferase 2)
- MGLL (monoglyceride lipase)
- P4HB (prolyl 4-hydroxylase subunit beta)
- PNPLA4 (patatin like domain 4, phospholipase and triacylglycerol lipase)
- MOGAT2 (monoacylglycerol O-acyltransferase 2)
- PNLIPRP1 (pancreatic lipase related protein 1)
- PLB1 (phospholipase B1)
- LIPG (lipase G, endothelial type)
- CETP (cholesteryl ester transfer protein)
- APOA5 (apolipoprotein A5)
- PNLIP (pancreatic lipase)
- PNPLA3 (patatin like domain 3, 1-acylglycerol-3-phosphate O-acyltransferase)
- APOA4 (apolipoprotein A4)
- APOB (apolipoprotein B)
